GO Biological Process Annotations
Organism: Homo sapiens
Source: Harmonizome
curated annotations of genes with biological processes

## positive regulation of homophilic cell adhesion
Any process that activates or increases the frequency, rate or extent of homophilic cell adhesion. (Gene Ontology, GO_1903387)
Genes: PTPN23

## negative regulation of macrophage colony-stimulating factor signaling pathway
Any process that stops, prevents or reduces the frequency, rate or extent of macrophage colony-stimulating factor signaling pathway. (Gene Ontology, GO_1902227)
Genes: PTPN2

## epidermal growth factor receptor signaling pathway via positive regulation of nf-kappab transcription factor activity
The series of molecular signals generated as a consequence of an epidermal growth factor receptor binding to one of its physiological ligands, where the signal is passed on within the cell via activation of the transcription factor NF-kappaB. (Gene Ontology, GO_0038167)
Genes: RASSF2

## negative regulation by symbiont of host programmed cell death
Any process in which an organism stops, prevents, or reduces the frequency, rate or extent of programmed cell death in the host organism. The host is defined as the larger of the organisms involved in a symbiotic interaction. (Gene Ontology, GO_0052041)
Genes: BAD, BCL2L1, SERPINB9

## positive regulation of ammonia assimilation cycle
Any process that activates or increases the frequency, rate or extent of ammonia assimilation cycle. (Gene Ontology, GO_2001250)
Genes: NR1H4

## squamous basal epithelial stem cell differentiation involved in prostate gland acinus development
The process in which a relatively unspecialized epithelial cell acquires specialized features of a squamous basal epithelial stem cell of the prostate. (Gene Ontology, GO_0060529)
Genes: FGFR2, TP63

## negative regulation of skeletal muscle cell differentiation
Any process that stops, prevents or reduces the frequency, rate or extent of skeletal muscle cell differentiation. (Gene Ontology, GO_2001015)
Genes: MSTN, MYOCD, S100B, SIX4

## chondrocyte morphogenesis involved in endochondral bone morphogenesis
The process in which the structures of a chondrocyte that will contribute to bone development are generated and organized. (Gene Ontology, GO_0003414)
Genes: MATN1

## negative regulation of binding of sperm to zona pellucida
Any process that stops, prevents or reduces the frequency, rate or extent of binding of sperm to the zona pellucida. (Gene Ontology, GO_2000360)
Genes: ASTL, OVGP1, ZP3, ZP4

## positive regulation of activation-induced cell death of t cells
Any process that activates or increases the frequency, rate or extent of activation-induced cell death of T cells. (Gene Ontology, GO_0070237)
Genes: TGFB2

## negative regulation of low-density lipoprotein particle receptor catabolic process
Any process that stops, prevents, or reduces the frequency, rate or extent of the chemical reactions and pathways resulting in the breakdown of low-density lipoprotein receptors. (Gene Ontology, GO_0032804)
Genes: ANXA2, FURIN

## positive regulation of inorganic anion transmembrane transport
Genes: CFTR, SLC34A1

## receptor internalization involved in canonical wnt signaling pathway
A receptor internalization process that contributes to canonical Wnt signaling pathway. (Gene Ontology, GO_2000286)
Genes: CAV1, RAB5A, SCYL2

## forebrain anterior/posterior pattern specification
The creation of specific areas of progenitor domains along the anterior-posterior axis of the developing forebrain. (Gene Ontology, GO_0021797)
Genes: AXIN1, FEZF1, FEZF2, PAX6, SIX3, WNT1

## positive regulation of interleukin-15 production
Any process that activates or increases the frequency, rate, or extent of interleukin-15 production. (Gene Ontology, GO_0032738)
Genes: TIRAP

## l-ornithine import across plasma membrane
The directed movement of L-ornithine from outside of a cell, across the plasma membrane and into the cytosol. (Gene Ontology, GO_0097640)
Genes: SLC7A2

## tyrosine phosphorylation of stat3 protein
The process of introducing a phosphate group to a tyrosine residue of a Stat3 protein. (Gene Ontology, GO_0042503)
Genes: FER, IL21, JAK2, LIF, OSM, PTK6

## regulation of endoplasmic reticulum stress-induced neuron intrinsic apoptotic signaling pathway
Any process that modulates the frequency, rate or extent of an endoplasmic reticulum stress-induced neuron intrinsic apoptotic signaling pathway. (Gene Ontology, GO_1903381)
Genes: PRKN

## cell proliferation involved in heart valve development
Any cell proliferation that is involved in heart valve development. (Gene Ontology, GO_2000793)
Genes: TWIST1

## negative regulation of antigen processing and presentation
Any process that stops, prevents, or reduces the frequency, rate, or extent of antigen processing and presentation. (Gene Ontology, GO_0002578)
Genes: HLA-DOA, HLA-DOB, TAPBPL, THBS1

## regulation of corticotropin secretion
Any process that modulates the frequency, rate or extent of the regulated release of corticotropic hormone from a cell. (Gene Ontology, GO_0051459)
Genes: CRH, CRHBP, GHRL, RAB8B, UCN

## response to electrical stimulus involved in regulation of muscle adaptation
Any process that results in a change in state or activity of a cell or an organism (in terms of movement, secretion, enzyme production, gene expression, etc.) as a result of an electrical stimulus. This process occurs as part of the regulation of muscle adaptation. (Gene Ontology, GO_0014878)
Genes: MYOG, RPS6KB1, TRIM63

## respiratory burst involved in defense response
A phase of elevated metabolic activity, during which oxygen consumption increases made as part of a defense response ; this leads to the production, by an NADH dependent system, of hydrogen peroxide (H2O2), superoxide anions and hydroxyl radicals. (Gene Ontology, GO_0002679)
Genes: HCK, MPO, NCF1, PIK3CD, PIK3CG

## positive regulation of cd4-positive, alpha-beta t cell costimulation
Any process that activates or increases the frequency, rate or extent of CD4-positive, alpha-beta T cell costimulation. (Gene Ontology, GO_1900281)
Genes: TNFSF4

## macrophage inflammatory protein-1 alpha production
The appearance of macrophage inflammatory protein 1 alpha due to biosynthesis or secretion following a cellular stimulus, resulting in an increase in its intracellular or extracellular levels. (Gene Ontology, GO_0071608)
Genes: NOD2

## positive regulation of alpha-amino-3-hydroxy-5-methyl-4-isoxazole propionate selective glutamate receptor activity
Any process that activates or increases the frequency, rate or extent of alpha-amino-3-hydroxy-5-methyl-4-isoxazole propionate selective glutamate receptor activity. (Gene Ontology, GO_2000969)
Genes: NLGN3, RELN, SHANK3

## dichotomous subdivision of terminal units involved in salivary gland branching
The process in which a salivary epithelial cord bifurcates at its end. (Gene Ontology, GO_0060666)
Genes: NRP1, PLXNA1, PLXND1, SEMA3A, SEMA3C

## adrenergic receptor signaling pathway involved in heart process
A series of molecular signals beginning with a G-protein coupled adrenergic cell surface receptor combining with epinephrine or norepinephrine, which contributes to a circulatory system process carried out by the heart. (Gene Ontology, GO_0086023)
Genes: PDE4D, PLN, RYR2

## histone h2b conserved c-terminal lysine ubiquitination
A histone ubiquitination process in which a ubiquitin monomer is added to a conserved lysine residue in the C-terminus of histone H2B. The conserved lysine residue is K119 in fission yeast, K123 in budding yeast, or K120 in mammals. (Gene Ontology, GO_0071894)
Genes: WAC

## regulation of protein exit from endoplasmic reticulum
Any process that modulates the frequency, rate or extent of the directed movement of proteins from the endoplasmic reticulum. (Gene Ontology, GO_0070861)
Genes: GCC2, SEC16B, SLC51B, SORL1, CDC50A, CDC50B

